epigenetic programing of female pronucleus
Canis lupus familiaris, Gene Ontology annotations

The global programming of epigenetic modifications in the female pronucleus of the newly fertilized zygote. The maternal genome is protected from global DNA demethylation before the first division of the zygote, and instead undergoes passive, replication-dependent demethylation during early embryogenesis, arising from inhibition of the DNA maintenance methyltransferase Dnmt1.

Identifier: GO:0044726
Parent terms: is a epigenetic programming in the zygotic pronuclei
Aspect: biological process
Evidence codes: IBA biological aspect of ancestor; IEA electronic annotation

Genes annotated directly (3):
- A0A8I3NWU9: involved in, IBA; IEA
- DPPA3 (developmental pluripotency associated 3): involved in, IBA; IEA
- ZNF445 (zinc finger protein 445): involved in, IBA
